ubiquinone biosynthetic process
Homo sapiens, Harmonizome dataset GO Biological Process Annotations 2025

The chemical reactions and pathways resulting in the formation of ubiquinone, a lipid-soluble electron-transporting coenzyme. (Gene Ontology, GO_0006744)

Link: http://amigo.geneontology.org/amigo/term/GO:0006744
Set type: biological process
Association: gene-biological process associations from curated gene annotations
Measurement: association by literature curation

Genes (15):
- COQ2 (coenzyme Q2, polyprenyltransferase)
- COQ3 (coenzyme Q3, methyltransferase)
- COQ4 (coenzyme Q4)
- COQ5 (coenzyme Q5, methyltransferase)
- COQ6 (coenzyme Q6, monooxygenase)
- COQ7 (coenzyme Q7, hydroxylase)
- COQ8A (coenzyme Q8A)
- COQ8B (coenzyme Q8B)
- COQ9 (coenzyme Q9)
- NDUFA9 (NADH:ubiquinone oxidoreductase subunit A9)
- PDSS1 (decaprenyl diphosphate synthase subunit 1)
- PDSS2 (decaprenyl diphosphate synthase subunit 2)
- RTN4IP1 (reticulon 4 interacting protein 1)
- STARD7 (StAR related lipid transfer domain containing 7)
- UBIAD1 (UbiA prenyltransferase domain containing 1)
